interleukin-2-mediated signaling pathway
Bos taurus, Gene Ontology annotations

The series of molecular signals initiated by interleukin-2 binding to its receptor on the surface of a cell, and ending with the regulation of a downstream cellular process, e.g. transcription.

Identifier: GO:0038110
Synonyms: IL-2-mediated signaling pathway; interleukin-2-mediated signalling pathway
Parent terms: is a cytokine-mediated signaling pathway; part of cellular response to interleukin-2
Aspect: biological process
Evidence codes: IBA biological aspect of ancestor; IEA electronic annotation

Genes annotated directly (2):
- IL2 (interleukin 2): involved in, IEA; IBA
- IL2RA (interleukin 2 receptor subunit alpha): involved in, IEA; IBA

Genes annotated directly: involved in, IEA (4):
IL2RG, STAT3, IL2RB, JAK3
